Organism: Homo sapiens
Source: Harmonizome dataset GeneSigDB Published Gene Signatures
Set type: PubMedID
Association: gene-PubMedID associations by PubMedID of publication reporting gene signature
Measurement: association by data aggregation

Genes (100):
- PLAUR (plasminogen activator, urokinase receptor)
- CDC42BPA (CDC42 binding protein kinase alpha)
- FMR1 (fragile X messenger ribonucleoprotein 1)
- BAG1 (BAG cochaperone 1)
- ATF3 (activating transcription factor 3)
- UBL3 (ubiquitin like 3)
- SLC2A4RG (SLC2A4 regulator)
- RAPGEF6 (Rap guanine nucleotide exchange factor 6)
- FOXO1 (forkhead box O1)
- ABLIM1 (actin binding LIM protein 1)
- SORD (sorbitol dehydrogenase)
- CDKN1C (cyclin dependent kinase inhibitor 1C)
- PYGL (glycogen phosphorylase L)
- SNN (stannin)
- PTX3 (pentraxin 3)
- GPSM2 (G protein signaling modulator 2)
- TESK1 (testis associated actin remodelling kinase 1)
- RTN2 (reticulon 2)
- ANXA4 (annexin A4)
- PSAT1 (phosphoserine aminotransferase 1)
- DUSP10 (dual specificity phosphatase 10)
- LAPTM5 (lysosomal protein transmembrane 5)
- TRIM23 (tripartite motif containing 23)
- CACNA1D (calcium voltage-gated channel subunit alpha1 D)
- SLC10A3 (solute carrier family 10 member 3)
- RHOQ (ras homolog family member Q)
- IMPDH2 (inosine monophosphate dehydrogenase 2)
- ATP2B1 (ATPase plasma membrane Ca2+ transporting 1)
- CPM (carboxypeptidase M)
- WRAP73 (WD repeat containing, antisense to TP73)
- ATP6V0E2 (ATPase H+ transporting V0 subunit e2)
- IVL (involucrin)
- SMC2 (structural maintenance of chromosomes 2)
- RP2 (RP2 activator of ARL3 GTPase)
- HSPA2 (heat shock protein family A (Hsp70) member 2)
- DNAJC1 (DnaJ heat shock protein family (Hsp40) member C1)
- CRIM1 (cysteine rich transmembrane BMP regulator 1)
- CDK5R1 (cyclin dependent kinase 5 regulatory subunit 1)
- TLE5 (TLE family member 5, transcriptional modulator)
- ULBP2 (UL16 binding protein 2)
- TPM1 (tropomyosin 1)
- HSD17B4 (hydroxysteroid 17-beta dehydrogenase 4)
- GJB3 (gap junction protein beta 3)
- SPTAN1 (spectrin alpha, non-erythrocytic 1)
- CLDN1 (claudin 1)
- TSPO (translocator protein)
- PCYOX1 (prenylcysteine oxidase 1)
- DMTN (dematin actin binding protein)
- USP8 (ubiquitin specific peptidase 8)
- PPP1R12A (protein phosphatase 1 regulatory subunit 12A)
- SUCLA2 (succinate-CoA ligase ADP-forming subunit beta)
- PLIN2 (perilipin 2)
- ROCK1 (Rho associated coiled-coil containing protein kinase 1)
- APC (APC regulator of Wnt signaling pathway)
- NIPSNAP1 (nipsnap homolog 1)
- TNS3 (tensin 3)
- THBS4 (thrombospondin 4)
- SOX4 (SRY-box transcription factor 4)
- TP53I11 (tumor protein p53 inducible protein 11)
- CEMIP2 (cell migration inducing hyaluronidase 2)
- BCAT1 (branched chain amino acid transaminase 1)
- LILRB5 (leukocyte immunoglobulin like receptor B5)
- NHERF1 (NHERF family PDZ scaffold protein 1)
- UCK2 (uridine-cytidine kinase 2)
- ZBTB18 (zinc finger and BTB domain containing 18)
- CYP26B1 (cytochrome P450 family 26 subfamily B member 1)
- SEMA3F (semaphorin 3F)
- ZNF107 (zinc finger protein 107)
- TP53I3 (tumor protein p53 inducible protein 3)
- GYG1 (glycogenin 1)
- PIBF1 (progesterone immunomodulatory binding factor 1)
- PCBD1 (pterin-4 alpha-carbinolamine dehydratase 1)
- SFXN3 (sideroflexin 3)
- PGRMC2 (progesterone receptor membrane component 2)
- DDB2 (damage specific DNA binding protein 2)
- TEAD4 (TEA domain transcription factor 4)
- CNN1 (calponin 1)
- CLEC2B (C-type lectin domain family 2 member B)
- FHL1 (four and a half LIM domains 1)
- FZD2 (frizzled class receptor 2)
- F2RL1 (F2R like trypsin receptor 1)
- SYNPO (synaptopodin)
- GALNT7 (polypeptide N-acetylgalactosaminyltransferase 7)
- HMGA2 (high mobility group AT-hook 2)
- EHMT2 (euchromatic histone lysine methyltransferase 2)
- CYP19A1 (cytochrome P450 family 19 subfamily A member 1)
- PLXDC1 (plexin domain containing 1)
- NFE2L3 (NFE2 like bZIP transcription factor 3)
- ANO2 (anoctamin 2)
- POLR1G (RNA polymerase I subunit G)
- ATF5 (activating transcription factor 5)
- FASN (fatty acid synthase)
- PYCR1 (pyrroline-5-carboxylate reductase 1)
- SGK1 (serum/glucocorticoid regulated kinase 1)
- TRIB1 (tribbles pseudokinase 1)
- RALA (RAS like proto-oncogene A)
- SLC12A4 (solute carrier family 12 member 4)
- BIN1 (bridging integrator 1)
- APEX1 (apurinic/apyrimidinic endodeoxyribonuclease 1)
- MPC1 (mitochondrial pyruvate carrier 1)

Gene list: 15802376-Table2
Study: PMID:15802376
Link: http://genesigdb.org/genesigdb/signaturedetail.jsp?signatureId=15802376-Table2
